GO term: ISWI-type complex
Species: Xenopus tropicalis
Database: Gene Ontology annotations
Description: Any nuclear protein complex that contains an ATPase subunit of the imitation switch (ISWI) family. ISWI ATPases are involved in assembling chromatin and in sliding and spacing nucleosomes to regulate transcription of nuclear RNA polymerases I, II, and III and also DNA replication, recombination and repair.
Identifier: GO:0031010
Parent terms: is a SWI/SNF superfamily-type complex
Child terms with annotated genes: CHRAC (3); NURF complex (2); RSF complex (1); WICH complex (1); CERF complex (1)
Aspect: cellular component
Evidence codes: IEA electronic annotation

Genes annotated directly (2):
- smarca1 (SNF2 related chromatin remodeling ATPase 1): part of, IEA
- smarca5 (SNF2 related chromatin remodeling ATPase 5): part of, IEA

Further genes annotated to more specific terms (8):
baz1b, pole3, bacc1, bptf, baz1a, cecr2, rsf1, chrac1
